Organism: Homo sapiens
Source: DisGeNET, curated associations
Class: Neoplastic Process

Associated genes (22):
- TP53 (tumor protein p53): score 0.70; CTD, GENOMICS_ENGLAND; 1 papers
- CDKN2B-AS1 (CDKN2B and CDKN2A antisense cis and trans regulatory RNA 1): score 0.43; CTD; 1 papers
- CCND1 (cyclin D1): score 0.40; CTD; 1 papers
- CDKN2A (cyclin dependent kinase inhibitor 2A): score 0.40; CTD; 1 papers
- CLCN3 (Cl-/H+ antiporter 3): score 0.40; CTD; 1 papers
- ERCC1 (ERCC excision repair 1, endonuclease non-catalytic subunit): score 0.40; CTD; 1 papers
- MMP2 (matrix metallopeptidase 2): score 0.40; CTD; 1 papers
- PIK3CA (phosphatidylinositol-4,5-bisphosphate 3-kinase catalytic subunit alpha): score 0.40; CTD; 1 papers
- PTEN (phosphatase and tensin homolog): score 0.40; CTD; 1 papers
- ERBB2 (erb-b2 receptor tyrosine kinase 2): score 0.34; CTD; 1 papers
- KRAS (KRas proto-oncogene, GTPase): score 0.34; CTD; 1 papers
- NFKBIA (NFKB inhibitor alpha): score 0.32; ORPHANET; 1 papers
- SOD2 (superoxide dismutase 2): score 0.32; CTD; 1 papers
- ARID1A (AT-rich interaction domain 1A): score 0.32; CTD; 1 papers
- AKT2 (AKT serine/threonine kinase 2): score 0.31; CTD; 1 papers
- CSTA (cystatin A): score 0.31; CTD; 1 papers
- MST1R (macrophage stimulating 1 receptor): score 0.31; CTD; 0 papers
- BAP1 (BRCA1 associated deubiquitinase 1): score 0.31; CTD; 1 papers
- MIR346 (microRNA 346): score 0.31; CTD; 1 papers
- ERBB3 (erb-b2 receptor tyrosine kinase 3): score 0.30; CTD; 1 papers
- SYNE1 (spectrin repeat containing nuclear envelope protein 1): score 0.30; CTD; 1 papers
- COX7B2 (cytochrome c oxidase subunit 7B2): score 0.30; GENOMICS_ENGLAND; 0 papers

Disease: Nasopharyngeal carcinoma
UMLS: C2931822
